Organism: Homo sapiens
Source: Harmonizome dataset Reactome Pathways 2014
Set type: pathway

Genes (118):
NEU2, DPAGT1, B4GALT5, MAN1C1, MVD, LMAN1, ST8SIA1, MCFD2, UAP1, DOLK, PDIA3, CANX, MGAT4A, MOGS, MAN2A2, ALG6, MAN1A2, DOLPP1, EDEM2, STT3A, RPN2, MGAT2, ST3GAL1, DPM3, ST6GAL1,
NEU1, PGM3, NEU3, TUSC3, ALG1, CALR, ST6GALNAC1, NEU4, ALG10B, MGAT4C, SLC17A5, SEC24A, ALG8, NANP, ST6GALNAC6, ST3GAL6, PRKCSH, DPM1, SEC24B, ST8SIA4, ALG12, B4GALT2, NPL, B4GALT1, MAGT1,
GMPPA, MPI, ST3GAL5, GLB1, SLC35A1, MGAT5, EDEM1, SEC13, GMPPB, GNPNAT1, MANEA, ST6GALNAC5, SRD5A3, UGGT2, ALG9, B4GALT6, ST6GALNAC2, MGAT1, CMAS, SEC31A, MAN1A1, GANAB, MPDU1, PMM1, DPM2,
ALG5, SAR1B, MGAT4B, SEC24D, PMM2, ST8SIA5, PREB, MAN1B1, B4GALT3, ST6GALNAC4, GNE, EDEM3, ST6GAL2, SEC24C, SEC23A, ST8SIA6, ALG10, MGAT3, RFT1, ALG14, DDOST, ALG11, MLEC, ST6GALNAC3, DHDDS,
CTSA, FUT8, ST3GAL2, RPN1, ALG3, ALG2, ST8SIA3, ALG13, GFPT2, UGGT1, MAN2A1, B4GALT4, GFPT1, ST3GAL3, ST8SIA2, ST3GAL4, DAD1, NANS

Gene set: Diseases associated with N-glycosylation of proteins
